# IGF2R

Organism: Homo sapiens
Source: miEAA, miRTarBase mature

microRNAs (70):
hsa-miR-106a-3p, hsa-miR-1178-5p, hsa-miR-1247-3p, hsa-miR-1271-5p, hsa-miR-128-3p, hsa-miR-1285-3p, hsa-miR-1296-5p, hsa-miR-130a-3p, hsa-miR-130b-3p, hsa-miR-155-5p, hsa-miR-16-5p, hsa-miR-1827, hsa-miR-1910-3p, hsa-miR-211-5p, hsa-miR-218-5p, hsa-miR-24-3p, hsa-miR-2681-3p, hsa-miR-26b-5p, hsa-miR-301a-3p, hsa-miR-301b-3p, hsa-miR-3146, hsa-miR-3187-5p, hsa-miR-342-3p, hsa-miR-3612, hsa-miR-3666,
hsa-miR-377-3p, hsa-miR-383-3p, hsa-miR-412-3p, hsa-miR-423-3p, hsa-miR-4252, hsa-miR-4284, hsa-miR-4295, hsa-miR-4480, hsa-miR-4512, hsa-miR-4537, hsa-miR-454-3p, hsa-miR-455-3p, hsa-miR-4719, hsa-miR-4742-3p, hsa-miR-4756-3p, hsa-miR-5008-5p, hsa-miR-5186, hsa-miR-5189-5p, hsa-miR-519a-3p, hsa-miR-519b-3p, hsa-miR-519c-3p, hsa-miR-545-5p, hsa-miR-548m, hsa-miR-551b-5p, hsa-miR-561-5p,
hsa-miR-564, hsa-miR-5694, hsa-miR-6089, hsa-miR-612, hsa-miR-649, hsa-miR-6499-3p, hsa-miR-650, hsa-miR-6511a-5p, hsa-miR-6516-5p, hsa-miR-657, hsa-miR-6715a-3p, hsa-miR-6715b-3p, hsa-miR-6777-3p, hsa-miR-6860, hsa-miR-6877-5p, hsa-miR-6895-5p, hsa-miR-7977, hsa-miR-8485, hsa-miR-9-5p, hsa-miR-96-3p
